neuropilin
Homo sapiens, Harmonizome dataset GeneRIF Biological Term Annotations

Set type: biological term
Association: gene-biological term associations from literature-supported statements describing functions of genes
Measurement: association by literature curation

Genes (9):
- NETO2 (neuropilin and tolloid like 2)
- SEMA3E (semaphorin 3E)
- PLXNA1 (plexin A1)
- VEGFC (vascular endothelial growth factor C)
- VEGFD (vascular endothelial growth factor D)
- SEMA3D (semaphorin 3D)
- NRP1 (neuropilin 1)
- PGF (placental growth factor)
- NRP2 (neuropilin 2)
